Disease: pyridoxine-dependent epilepsy
Species: Rattus norvegicus
Database: Alliance of Genome Resources disease annotations
Description: An epilepsy that is characterized by intractable seizures within the first weeks to months of life that are not controlled with antiepileptic drugs but respond both clinically and electrographically to large daily supplements of pyridoxine.
Identifier: DOID:0080768
Synonyms: EPD; PDE; pyridoxine dependency; pyridoxine dependency with seizures; pyridoxine-dependent seizures; vitamin B6-dependent seizures
Parent terms: is a autosomal recessive disease; is a early-onset epilepsy
Child terms with annotated genes: early-onset vitamin B6-dependent epilepsy 4 (1); early-onset vitamin B6-dependent epilepsy 1 (1)
Evidence codes: IEA electronic annotation

Associated genes (1):
- Aldh7a1 (aldehyde dehydrogenase 7 family, member A1): implicated via orthology, IEA based on Aldh7a1 (Mmu), aldh7a1 (Dre)

Further genes annotated to more specific terms (1):
Plpbp
